Organism: Rattus norvegicus
Source: Alliance of Genome Resources disease annotations
Evidence codes: IEA electronic annotation

Associated genes (6):
- Htr1a (5-hydroxytryptamine receptor 1A): implicated via orthology, IEA based on HTR1A (Hsa)
- Il17a (interleukin 17A): implicated via orthology, IEA based on IL17A (Hsa)
- Il1rn (interleukin 1 receptor antagonist): implicated via orthology, IEA based on IL1RN (Hsa)
- Nod2 (nucleotide-binding oligomerization domain containing 2): implicated via orthology, IEA based on NOD2 (Hsa)
- Sharpin (SHANK-associated RH domain interactor): implicated via orthology, IEA based on SHARPIN (Hsa)
- Socs1 (suppressor of cytokine signaling 1): implicated via orthology, IEA based on SOCS1 (Hsa)

Further genes annotated to more specific terms (112):
- Psmb9 (proteasome 20S subunit beta 9)
- Nat3 (N-acetyltransferase 3)
- Mthfr (methylenetetrahydrofolate reductase)
- Wdfy4 (WDFY family member 4)
- Nos3 (nitric oxide synthase 3)
- Il10 (interleukin 10)
- Egfr (epidermal growth factor receptor)
- Tlr4 (toll-like receptor 4)
- Pon1 (paraoxonase 1)
- Abcb1a (ATP binding cassette subfamily B member 1A)
- Nlrp12 (NLR family, pyrin domain containing 12)
- Dhcr7 (7-dehydrocholesterol reductase)
- Cfb (complement factor B)
- Il6st (interleukin 6 cytokine family signal transducer)
- Pomp (proteasome maturation protein)
- Itga2 (integrin subunit alpha 2)
- Hmox1 (heme oxygenase 1)
- Il21r (interleukin 21 receptor)
- Mmp2 (matrix metallopeptidase 2)
- Thbd (thrombomodulin)
- Serpine1 (serpin family E member 1)
- Psmb8 (proteasome 20S subunit beta 8)
- Cpb2 (carboxypeptidase B2)
- Mir155 (microRNA 155)
- F5 (coagulation factor V)
- RT1-A1 (RT1 class Ia, locus A1)
- Il23r (interleukin 23 receptor)
- Igf1 (insulin-like growth factor 1)
- Mvk (mevalonate kinase)
- Pik3cg (phosphatidylinositol-4,5-bisphosphate 3-kinase, catalytic subunit gamma)
- Tgfb1 (transforming growth factor, beta 1)
- Vwf (von Willebrand factor)
- Cyp3a2 (cytochrome P450, family 3, subfamily a, polypeptide 2)
- F2 (coagulation factor II, thrombin)
- Proz (protein Z, vitamin K-dependent plasma glycoprotein)
- Ccl2 (C-C motif chemokine ligand 2)
- Nlrp3 (NLR family, pyrin domain containing 3)
- Il6 (interleukin 6)
- Il1b (interleukin 1 beta)
- Pomc (proopiomelanocortin)
- Tnf (tumor necrosis factor)
- Il2 (interleukin 2)
- RT1-Db2 (RT1 class II, locus Db2)
- RT1-M2 (RT1 class Ib, locus M2)
- Psmg2 (proteasome assembly chaperone 2)
- RT1-CE2 (RT1 class I, locus CE2)
- RT1-CE16 (RT1 class I, locus CE16)
- Icam1 (intercellular adhesion molecule 1)
- Lpin2 (lipin 2)
- Ace (angiotensin I converting enzyme)
- Il4 (interleukin 4)
- Il18 (interleukin 18)
- Fas (Fas cell surface death receptor)
- Cat (catalase)
- Cyp3a9 (cytochrome P450, family 3, subfamily a, polypeptide 9)
- Wdfy3 (WD repeat and FYVE domain containing 3)
- Itgam (integrin subunit alpha M)
- RT1-CE11 (RT1 class I, locus CE11)
- Sting1 (stimulator of interferon response cGAMP interactor 1)
- Ccl12 (C-C motif chemokine ligand 12)
- Vim (vimentin)
- Lyst (lysosomal trafficking regulator)
- Ikbkg (inhibitor of nuclear factor kappa B kinase regulatory subunit gamma)
- Crp (C-reactive protein)
- Tlr3 (toll-like receptor 3)
- Stat3 (signal transducer and activator of transcription 3)
- Tlr2 (toll-like receptor 2)
- RT1-Bb (RT1 class II, locus Bb)
- RT1-CE1 (RT1 class I, locus1)
- Cd40lg (CD40 ligand)
- RT1-CE14 (RT1 class I, locus CE14)
- Mmp9 (matrix metallopeptidase 9)
- Irf8 (interferon regulatory factor 8)
- Mbl2 (mannose binding lectin 2)
- Nat2 (N-acetyltransferase 2)
- RT1-Db1 (RT1 class II, locus Db1)
- Vegfa (vascular endothelial growth factor A)
- H2-m10.6l (histocompatibility 2, M region locus 10.6 like)
- RT1-A2 (RT1 class Ia, locus A2)
- RT1-B (RT1 class II, locus B)
- Otulin (OTU deubiquitinase with linear linkage specificity)
- Ifng (interferon gamma)
- RT1-M10-ps4 (RT1 class I, locus M10, pseudogene 4)
- Nat1 (N-acetyltransferase 1)
- Adam17 (ADAM metallopeptidase domain 17)
- RT1-DMa (RT1 class II, locus DMa)
- RT1-DMb (RT1 class II, locus DMb)
- Abcb1b (ATP-binding cassette, sub-family B member 1B)
- Vdr (vitamin D receptor)
- Sod1 (superoxide dismutase 1)
- Tnfrsf1a (TNF receptor superfamily member 1A)
- Rnf31 (ring finger protein 31)
- Tlr8 (toll-like receptor 8)
- Edn1 (endothelin 1)
- Mefv (MEFV innate immunity regulator, pyrin)
- Stat4 (signal transducer and activator of transcription 4)
- Psmb10 (proteasome 20S subunit beta 10)
- Tnfaip3 (TNF alpha induced protein 3)
- Psmb5 (proteasome 20S subunit beta 5)
- Slc11a1 (solute carrier family 11 member 1)
- Ctla4 (cytotoxic T-lymphocyte-associated protein 4)
- RT1-S3 (RT1 class Ib, locus S3)
- Nlrc4 (NLR family, CARD domain containing 4)
- Fut2 (fucosyltransferase 2)
- Cyp1a1 (cytochrome P450, family 1, subfamily a, polypeptide 1)
- Plcg2 (phospholipase C, gamma 2)
- Psmb4 (proteasome 20S subunit beta 4)
- Cyp3a62 (cytochrome P450, family 3, subfamily a, polypeptide 62)
- Ccr5 (C-C motif chemokine receptor 5)
- Fcgr3a (Fc gamma receptor 3A)
- Ptpn22 (protein tyrosine phosphatase, non-receptor type 22)
- Adipoq (adiponectin, C1Q and collagen domain containing)

Disease: autoinflammatory disease
A primary immunodeficiency disease that is characterized by the activation of innate immune cells without an infection or injury being present, thus kickstarting the release of cytokines and other immune responses, causing fever and inflammation.
Identifier: DOID:0051000
Parent terms: is a primary immunodeficiency disease; is a Fever; is a Inflammation
Child terms with annotated genes: proteasome-associated autoinflammatory syndrome (7); autoinflammation, panniculitis, and dermatosis syndrome (1); neonatal nephrocutaneous inflammatory syndrome (1); neonatal inflammatory skin and bowel disease 1 (1); Majeed syndrome (1); TNF receptor-associated periodic syndrome (1); familial cold autoinflammatory syndrome (4); Familial Behcet-Like Autoinflammatory Syndrome (1); Hereditary Autoinflammatory Diseases (111)
